# epinephrine biosynthetic process

Organism: Xenopus tropicalis
Source: Gene Ontology annotations
Aspect: biological process
Evidence codes: IBA biological aspect of ancestor

The chemical reactions and pathways resulting in the formation of epinephrine, a hormone produced by the medulla of the adrenal glands that increases heart activity, improves the power and prolongs the action of muscles, and increases the rate and depth of breathing. It is synthesized by the methylation of norepinephrine.

Genes annotated directly (2):
- fbxw8 (F-box and WD repeat domain containing 8): involved in, IBA
- th2 (tyrosine hydroxylase 2): involved in, IBA

Identifier: GO:0042418
Synonyms: adrenaline biosynthesis; adrenaline biosynthetic process; epinephrine anabolism; epinephrine biosynthesis; epinephrine formation; epinephrine synthesis
Parent terms: is a epinephrine metabolic process; is a catecholamine biosynthetic process
